positive regulation of fibroblast growth factor production (GO:0090271)
Mus musculus, miEAA, GO Annotations indirect mature

microRNAs (14):
mmu-let-7b-5p mmu-miR-101a-3p mmu-miR-136-5p mmu-miR-15a-5p mmu-miR-17-5p mmu-miR-19b-3p mmu-miR-26b-5p mmu-miR-301b-3p mmu-miR-324-3p mmu-miR-3473c mmu-miR-466i-3p mmu-miR-511-3p mmu-miR-582-5p mmu-miR-669f-3p
